Organism: Homo sapiens
Source: ChEA3 tissue library, pancreas
Content: genes co-expressed with the factor in samples of this tissue

Co-expressed genes (300):
SIX5, MAP3K11, NELFB, FBXL19, POLRMT, AP5B1, WDR24, REXO1, RFX1, ZNF574, HSF1, TBC1D10B, WDR81, CARD10, CHMP1A, XYLT2, NDOR1, NLRX1, MBD3, ATG2A, BTBD2, FZR1, CASKIN2, MED16, ARHGAP39,
BCAR1, PRR12, TRMT2A, SCRIB, EDC4, SCAMP4, MED25, CACTIN, SF3A2, BRAT1, MIER2, NCLN, SCAF1, CLCN7, ERF, CHERP, PIGQ, RFNG, SNAPC4, PTPN23, BRF1, MED15, SAMD1, SAMD10, BAP1,
FAAP100, RNF31, EVI5L, AGAP3, GMEB2, AXIN1, EPN1, ZNF646, ZC3H4, BOK, TRIM11, STRN4, PHRF1, HGS, CSNK1G2, PGAP6, ANAPC2, XAB2, KMT2B, NECAB3, RNPEPL1, LMF2, DGKQ, DVL1, TPRN,
LRRC14, SLC4A2, CAPN10, INTS1, AP2A1, SH3GL1, RAB43, TBL3, CTBP1, PACS2, SMPD4, NELFA, RNF123, INPP5E, ZNF865, SBF1, FBF1, CTDSP1, PEX10, RPS6KA4, INPPL1, ZYX, SLC12A4, ZDHHC8, GIPC1,
RAVER1, FKBP8, CIC, DHX34, FPGS, TMEM250, DPP9, NUMA1, LRFN4, PLXNB2, MAP1S, E4F1, FBRS, ALDH16A1, CAPN15, DCAF15, MED22, WIZ, RPUSD1, LIPE, ATP13A2, NOC4L, XRCC3, ZNF598, DUS1L,
GPS1, TNRC18, ZNF213, TRABD, LIMK1, TRMT61A, CORO1B, ZGPAT, TRAF2, SACK1H, LZTS2, SPNS1, AKT1, ZNF205, BOP1, FASTK, SSH3, EML3, ATXN2L, SLC2A4RG, STK11, STK25, TAB1, SLC75A1, AP5Z1,
TUT1, TAOK2, ATP13A1, STK11IP, SPOUT1, DDX51, RBM10, ZNF768, PITPNM1, RAB40C, CDAN1, FLYWCH1, TOP3B, CPTP, MIGA2, MUS81, UPF1, ATG9A, NCOR2, BCL9L, MLLT1, RP11-1212A22.1, TRIOBP, TKFC, PKP3,
PLD2, KCTD17, DDX54, PARP3, ZNF653, MED24, PFKL, PNPLA6, MEN1, PLEKHH3, EGLN2, SHARPIN, GRK2, UCKL1, ZNF335, ABCB8, ARHGDIA, ESRRA, NADK, CNOT12, LAMB2, FBXW5, MAEA, CCDC9, CNPPD1,
PWWP2B, HACL2, ZNF444, NIBAN2, MTA1, TONSL, TUBGCP2, KLHL26, ADAMTSL5, PCNX3, DGKZ, ZNF219, MAP2K7, SRC, PPAN-P2RY11, SLC26A1, KLHL17, SIRT7, CEP131, SGSH, PPIL2, ZNF784, DENND4B, C19orf47, ALG12,
CLN6, RHOT2, ZNF408, DYNC2I2, HDAC10, HDAC7, FBXO46, ZNF512B, LRRC45, VAC14, BICRA, TSNARE1, RAI1, ABCC10, OGFR, CEP170B, C1orf159, MYO1C, KIAA0930, PYCR3, SBNO2, OSBPL5, TMEM161A, NCKAP5L, PIP5K1C,
SETD1A, ARHGEF16, NCAPH2, GSDMD, SLC25A10, ABHD17A, RIN1, MAZ, TRAPPC14, TRAF4, UBALD1, NEURL4, EHMT2, ZNF707, LRSAM1, MARK2, HGH1, PKD1P1, MOGS, ZFP41, UNKL, ZNF316, ATAD3A, NR1H2, TMUB1,
CLIP2, SIRT6, ARHGEF18, PML, ZNF579, ZC3H3, SPATA20, TMEM129, MIIP, ZMIZ2, PACS1, TRAF7, SLC39A13, PPP1R26, ADAM15, USP21, ZFTRAF1, DMWD, SETD1B, PLPP2, ZNF710, TEPSIN, POLD1, MOV10, PKN1

Transcription factor: ZNF282 (zinc finger protein 282)
